Organism: Bos taurus
Source: Gene Ontology annotations
Aspect: biological process
Evidence codes: IBA biological aspect of ancestor; IDA direct assay; IEA electronic annotation; ISS sequence or structural similarity

Genes annotated directly (10):
- AIF1 (allograft inflammatory factor 1): involved in, ISS
- ANG (angiogenin, ribonuclease, RNase A family, 5): involved in, IDA PMID:7679494
- ARPC2 (actin related protein 2/3 complex subunit 2): involved in, IEA; IBA
- CATIP (ciliogenesis associated TTC17 interacting protein): involved in, IBA; IEA
- COBL (cordon-bleu WH2 repeat protein): involved in, IBA; IEA
- CORO7 (coronin 7): involved in, IEA; ISS
- DIAPH3 (diaphanous related formin 3): involved in, IBA; IEA
- MSRB1 (methionine sulfoxide reductase B1): involved in, IEA; ISS
- VIL1 (villin 1): involved in, ISS
- WASL (WASP like actin nucleation promoting factor): involved in, ISS

Genes annotated directly: involved in, IBA (4):
FHDC1, DIAPH1, WASHC3, DIAPH2

Genes annotated directly: involved in, IEA (4):
ARPC4, GSN, TTC17, WAS

GO term: actin filament polymerization
Assembly of actin filaments by the addition of actin monomers to a filament.
Identifier: GO:0030041
Synonyms: actin polymerization
Parent terms: is a actin polymerization or depolymerization; is a protein polymerization
